MYL2 (Homo sapiens): relations recorded in curated interaction databases

MYL2 interacts with AGR2 (BioGRID) [PMID 30575818]; AMY1A (BioGRID) [PMID 33961781]; AMY1B (BioGRID) [PMID 33961781]; AMY1C (BioGRID) [PMID 33961781]; ASPM (IntAct/BioGRID) [PMID 28514442, 33961781]; BCKDK (IntAct/BioGRID) [PMID 32707033]; CDC42BPA (HPRD) [PMID 9418861]; GJB5 (IntAct/BioGRID) [PMID 21988832]; HMGN2 (IntAct/BioGRID) [PMID 30021884]; IL36G (IntAct/BioGRID) [PMID 28514442, 33961781]; IRX6 (IntAct) [PMID 32296183]; LRSAM1 (IntAct/HPRD) [PMID 16169070]; MYH1 (BioGRID) [PMID 33961781]; MYL5 (IntAct/BioGRID) [PMID 28514442, 33961781]; MYO19 (IntAct/BioGRID) [PMID 28514442, 33961781]; MYO5A (IntAct/BioGRID) [PMID 28514442, 33961781]; MYO5B (IntAct/BioGRID) [PMID 28514442, 33961781]; MYOC (IntAct/HPRD) [PMID 11773029]; NHP2 (IntAct/BioGRID) [PMID 21988832]; PAK2 (BioGRID/HPRD) [PMID 10047984]; PKM (BioGRID) [PMID 25412762]; PPP1R12C (HPRD) [PMID 11399775]; PSORS1C2 (IntAct/BioGRID) [PMID 32296183]; RIN3 (BioGRID) [PMID 32552912]; ROCK2 (BioGRID) [PMID 25412762].
MYL2 interacts with TRIM55 (BIND) [PMID 15967462]; TRIM63 (BIND/BioGRID/HPRD) [PMID 15967462]; USP6 (IntAct/BioGRID/HPRD) [PMID 16555005]; ZNF529 (IntAct/BioGRID) [PMID 27107012].